Organism: Homo sapiens
Source: GeneSigDB
Tissue: Lymphoma
Study organism: Human
Platform: Custom cDNA Array
Source paper: PMID 18544678, Table21

Genes (32):
- TLE1 (TLE family member 1, transcriptional corepressor)
- ACTN1 (actinin alpha 1)
- CAT (catalase)
- GCSAM (germinal center associated signaling and motility)
- NPM3 (nucleophosmin/nucleoplasmin 3)
- LMO2 (LIM domain only 2)
- MYC (MYC proto-oncogene, bHLH transcription factor)
- PDE4B (phosphodiesterase 4B)
- HLA-DPA1 (major histocompatibility complex, class II, DP alpha 1)
- PIEZO1 (piezo type mechanosensitive ion channel component 1 (Er blood group))
- CCN2 (cellular communication network factor 2)
- FN1 (fibronectin 1)
- B4GALT1 (beta-1,4-galactosyltransferase 1)
- BCL2 (BCL2 apoptosis regulator)
- SLC25A13 (solute carrier family 25 member 13)
- BCL6 (BCL6 transcription repressor)
- PLAU (plasminogen activator, urokinase)
- HLA-DRA (major histocompatibility complex, class II, DR alpha)
- PDCD4 (programmed cell death 4)
- BMP6 (bone morphogenetic protein 6)
- HTR2B (5-hydroxytryptamine receptor 2B)
- CCND2 (cyclin D2)
- MAP1B (microtubule associated protein 1B)
- NR4A3 (nuclear receptor subfamily 4 group A member 3)
- DRP2 (dystrophin related protein 2)
- COL3A1 (collagen type III alpha 1 chain)
- CCL3 (C-C motif chemokine ligand 3)
- PRKCG (protein kinase C gamma)
- ZNF212 (zinc finger protein 212)
- SOD2 (superoxide dismutase 2)
- HLA-DQA1 (major histocompatibility complex, class II, DQ alpha 1)
- OVGP1 (oviductal glycoprotein 1)

Signature: Lymphoma_Rimsza08_36genes
Table 2. Results of univariate analyses of gene expression with overall survival * The 2-year OS percentage is split at less than the median and greater than or equal to the median. † P value .05 or less.
